SJSA1 BONE TenPx35
Homo sapiens, Enrichr library CCLE Proteomics 2020

Set type: proteins with high abundance in a cell line or tissue by mass spectrometry
Resource: https://portals.broadinstitute.org/ccle

Genes (676):
OS9 ZNF260 KLHL9 ARHGEF7 RNF6 RAB8A ATL3 RABGAP1 SKIC3 STRIP1 WASHC4 FBXL15 GLCE FERMT2 ARHGAP26 SH3RF2 UFL1 ABCB4 SLC60A2 HLA-F E2F7 HACE1 SIN3B ABHD13 P2RX7
DPP3 KBTBD11 DAB2 CARS1 LAMA5 NSMAF CASD1 WWC2 SYNPO2 ERCC5 VPS16 DOCK5 HAPLN1 GNA13 BDH2 MRC2 ALPL AP1M1 GARRE1 ZC3H7A FILIP1 SFT2D3 TSC2 PPIC CHST14
APPL2 TRAF3IP2 ARHGEF10 DCTN2 SESTD1 ENTPD4 CPQ KICS2 FILIP1L DIP2A AP1S2 KPTN IFT172 LRRC32 SKIC2 UBR1 PCYOX1L BTRC VPS52 RHBDD1 STON1 WWP1 TMEM119 COL7A1 PARVB
TMBIM6 GHITM TEX30 MLXIPL PDGFRB PPFIA1 RAB1B TMEM258 NOMO1 JAK3 PANK3 UQCC3 ADGRB1 SEC14L1 GOSR2 SNX18 FARP1 PCP4 MACROH2A2 VCPKMT ADPRH TUBGCP3 RBM20 GANC ARMC8
RNF150 PIP4K2C VCL GLI1 PPP6R3 EXOC6B FLRT2 CCND1 WASHC5 HHIP WASL RNF145 YIPF6 CLMP FKBP9 LAMA4 MYH11 PARVA NID1 CYFIP2 NT5C2 ME1 MAEL CDH13 CFI
CABLES2 FBLIM1 COG1 TOGARAM1 ANTXR2 UGGT2 HSDL1 TUBGCP5 PPP3CC EXT2 STAT2 COL16A1 YTHDC2 HNMT POR SLC16A2 ITIH4 SPAG9 CHST10 GNAI2 DDR2 CYGB PCDHGB2 ACTR2 TBC1D9B
SHPK CALHM5 LAPTM4A COL11A1 TBK1 CFLAR PSMD1 MAPKBP1 SLC1A3 ILDR2 NIPAL1 ARPC1A ARSB EVI5 CYFIP1 TYW3 CALB2 RAB34 SRPK2 PCDHB16 DIP2B SALL1 CYP2U1 ANO6 CCNB3
PANK1 RABGGTB TAF4B DCTN1 NHLRC2 PXDN CTTN SYVN1 CRPPA TPM1 EXOC4 ADCY7 FAT3 MPPE1 SLC12A7 DST SEPTIN8 STK11 MYH9 NBPF1 LRRC17 POGLUT2 XYLT1 HECTD1 GNA11
PARP4 PCDHB10 EMILIN1 MUM1 DYNC1H1 FBLN1 PASD1 PDE5A DPY19L3 CAND1 SNX7 UBAC2 SELENOW ELMOD2 AP2A1 THSD4 RB1CC1 CARS2 CLEC2B BOK GPRASP2 STX12 HMGA2 TSPAN14 NGEF
CHSY3 LIFR CKAP4 TMEM47 PATL1 RASSF4 ADD3 ROCK2 PHAF1 AP2M1 COL1A1 HPS3 TTC8 PCDH18 CTSO MRAS TRAPPC8 COL3A1 TNIP3 FOXC2 DOCK9 MBTPS1 GFPT2 EFCAB5 NOS1
MEX3B NID2 CD248 DOCK1 IQGAP1 CLASP1 RPS4Y1 TMEM109 KCNB1 ABCG1 GPC4 KPNB1 ARB2A CTDSP2 PXDC1 ARMH3 MON2 ITGAV TMX3 CAMLG CAP2 MANBAL SARS1 CASKIN1 DDIT3
HOOK3 DPEP1 GNAZ RNF19A NHSL2 TM9SF2 IFT80 VCAM1 GBF1 B3GALT6 ZC3H7B LIPG PPP1R7 POLR2B PIGN CEP76 TMEM200A SLC30A5 AP4S1 ARHGAP9 FAT1 KCTD10 NRP1 CDH11 ST3GAL2
KDELR1 SHISA4 GNAS TUBE1 CYB561A3 POFUT2 CRYBB1 PLCB2 CNN3 TAOK2 TRAPPC5 EOGT E2F1 SUSD5 APBB1 MAP1B NAXD SNPH DOCK10 PSMD12 MDM2 TULP4 PARD3B POU4F1 TUBG1
ELMO2 MTMR6 PPP4R1 C11orf96 P3H2 GRK5 PTPN21 PSMD3 MTMR9 EXOC1 RBL2 STARD9 TBCD B4GALNT1 PRKAG2 OPHN1 FICD CHPF2 PALM2AKAP2 NMT2 CACNA2D1 INHBA SAMD8 ABHD3 MAP1A
DCN NTN1 WDR47 DGKD PCOLCE USP47 EFEMP2 COL5A2 GPSM1 MARS1 SLC35F6 TMEM131 RAB2A LTA4H STOM GSTM2 CLCN5 MANEA CNN2 SLC36A1 ARMCX4 GCNT2 KCNH7 EBF4 PPFIA2
SLC27A6 PREPL LMOD1 SULF1 NIBAN1 COL5A1 RAB2B TBX15 PFKP KAT2B SESN1 FNIP1 MFSD8 SEPTIN4 RPUSD1 LDB3 NCKAP1 FBN1 KIF13B ASB8 MUC5AC LRP1B ANKIB1 PRR15L PLEKHM2
ZBED1 GNG2 EML2 CYB5R4 YIPF5 MAGED4 MINDY3 CSRP2 VAMP5 AP4B1 SH2B2 MATN2 STARD4 GALNT1 WDR41 FKRP SH3BGR HGSNAT CDK4 RETN TRAPPC11 C7 FMNL3 VPS41 MBD6
PTAR1 DDI2 SBF2 ZYG11B PEAK1 RALGPS2 COLEC12 RAB12 TBCK APBA2 FDPS TSC1 TCEAL9 VPS13C ASAP3 KATNBL1 FGF1 SH3PXD2A STK36 ZDHHC23 FLCN CDC42EP4 SYNC ZDHHC17 SEC24A
GPN1 EID1 CD81 PAPPA BMPR1A NDST1 COL6A3 EDIL3 DRG2 SUFU SYNE1 PANK4 GIPC3 PCDHB5 CD70 FBXO38 SNX4 LARP6 FARP2 CNIH1 APH1B TGDS BIRC6 EPSTI1 IDE
TPST1 ZBTB18 LYPD6B CREB3L1 FAF2 WDR11 GIT2 HARS1 ZBP1 KANK4 PLCL2 ENPP5 MCC ARHGAP31 PALLD RPTOR GLT8D2 CUEDC1 GNB4 ITIH5 AP2S1 NRDC DIP2C DCAF15 GBP2
ARPC4 SLC35A5 RNASEL PRKACA TUT1 CCSER2 SEL1L PCTP H6PD PRKACB ABI3BP ARSI TRIM26 GNAO1 SLC12A5 UGP2 SLIT3 CUL3 COG2 MAP1LC3A LMTK3 ATP6V1H CUL7 RAB23 GPN2
CCDC80 PANX2 PLXND1 PHF1 CCDC71L TMEM160 GSPT2 PCDHGB1 TMEM106A GNA12 EXOC8 EXOC7 COG3 FZD7 FHIP2A GFRA1 PFKM WDR87 PCDHB14 ADD1 RETSAT BTN2A1 ITGA9 AAK1 F2R
MAF AP2B1 PI4KB ATP6V1D RBP1 COG4 VASN PLSCR4 MMRN2 DLC1 SBF1 FBXL2 ZBTB3 PUM2 SNX13 MTOR ZNF521 MFAP2 IGHMBP2 FOXD2 ABCA5 CASKIN2 ATG16L1 ANKRD30A KIF5B
COG8 MAPK9 MAN2A1 RAB8B BBS7 FURIN EML1 USP8 SHROOM1 SMG8 AKAP13 MR1 FAM171A1 SAMD11 TSPAN31 TPM2 PRRG1 TMCC2 SOS2 ITGB3 SFXN5 DYM VPS36 DIPK1A NCKAP5L
SEC24D CD14 CLCN6 PCSK5 SH3PXD2B SLC71A2 CARD6 CTIF TSPAN9 RPS15A CORO1B RIT1 UBLCP1 TBC1D7 RASAL2 FCHSD1 ATP2B4 LRRC41 SLC25A46 PIK3C2A SH3BP4 KANK2 NAA16 SORBS2 PHF11
USP25 TSHZ3 SEC23A EXOC5 ORMDL1 EVA1B DTX3 P4HA2 EIF3C WDR45B GLG1 SBSPON RIMKLB NEDD1 EXOC3 ROCK1 CSNK1E VPS51 CAPN1 SOX2 NECTIN2 KLC2 TYW2 SPON1 CLTC
CDC42BPA FLT4 APBA3 SELENOM COL1A2 SCYL1 ARPC2 FBN2 VPS45 TCAF1 ARSL ATP23 TRAPPC10 EXTL3 SMG1 TENM2 DYSF SEC23IP WDR7 LRIG3 PPP2R5B LPP FRMD3 COL6A2 PACS1
TP53I11
